GO term: meiotic nuclear membrane microtubule tethering complex
Species: Xenopus laevis
Database: Gene Ontology annotations
Description: A nuclear membrane protein complex which connects the nuclear outer and inner membranes together, and links links the nuclear lumen to cytoplasmic microtubules during meiosis.
Identifier: GO:0034993
Synonyms: LINC complex; LInker of Nucleoskeleton and Cytoskeleton complex; SUN-KASH complex
Parent terms: is a nuclear membrane microtubule tethering complex; part of microtubule organizing center attachment site
Aspect: cellular component
Evidence codes: IEA electronic annotation

Genes annotated directly (3):
- syne3.S (spectrin repeat containing, nuclear envelope family member 3 S homeolog): part of, IEA
- kash5.L (KASH domain containing 5 L homeolog): part of, IEA
- kash5.S (KASH domain containing 5 S homeolog): part of, IEA
